GO term: microtubule nucleator activity
Species: Drosophila melanogaster
Database: Gene Ontology annotations
Description: The action of a molecule that provides a shape mimicking the end of a microtubule to seed the formation of a new microtubule via self-assembly.
Identifier: GO:0140490
Synonyms: microtubule nucleation template activity
Parent terms: is a molecular template activity
Aspect: molecular function
Evidence codes: IBA biological aspect of ancestor

Genes annotated directly (2):
- gammaTub23C (gamma-Tubulin at 23C): enables, IBA
- gammaTub37C (gamma-Tubulin at 37C): enables, IBA
